Organism: Rattus norvegicus
Source: Gene Ontology annotations
Aspect: biological process
Evidence codes: IBA biological aspect of ancestor; IEA electronic annotation; ISO sequence orthology; ISS sequence or structural similarity

Genes annotated directly (3):
- Map2k1 (mitogen activated protein kinase kinase 1): involved in, IEA; ISO
- Myoc (myocilin): involved in, ISS; ISO
- Nrg1 (neuregulin 1): involved in, IBA; ISO

Genes annotated directly: involved in, ISO (7):
Erbb2, Erbb3, Map2k2, Mapk1, Mapk3, Nrg2, Raf1

GO term: ERBB2-ERBB3 signaling pathway
The series of molecular signals initiated by binding of a ligand to a ERBB3 receptor on the surface of a cell, followed by transmission of the signal by a heterodimeric complex of ERBB2 and ERBB3. ERBB2, which does not bind any known ligand, is activated through formation of a heterodimer with another ligand-activated ERBB family member such as ERBB3. ERBB3 also has impaired kinase activity and relies on ERBB2 for activation and signal transmission.
Identifier: GO:0038133
Synonyms: ERBB2-ERBB3 signalling pathway; HER2-HER3 signaling pathway
Parent terms: is a ERBB2 signaling pathway; is a ERBB3 signaling pathway
